GO0035249 synaptic transmission glutamatergic
Homo sapiens, miEAA, miRWalk GO mature

microRNAs (18):
- hsa-let-7b-5p
- hsa-miR-1229-3p
- hsa-miR-124-3p
- hsa-miR-155-5p
- hsa-miR-186-5p
- hsa-miR-192-5p
- hsa-miR-204-5p
- hsa-miR-21-5p
- hsa-miR-215-5p
- hsa-miR-221-3p
- hsa-miR-26b-5p
- hsa-miR-335-5p
- hsa-miR-34a-5p
- hsa-miR-375-3p
- hsa-miR-484
- hsa-miR-615-3p
- hsa-miR-92a-3p
- hsa-miR-93-3p
